Relations of Homo sapiens HNRNPCL2 in curated interaction databases, through Pathway Commons

HNRNPCL2 interacts with ABCF3 (BioGRID) [PMID 33961781]; ACSBG1 (IntAct) [PMID 24502978]; ACTR8 (BioGRID) [PMID 33961781]; ADNP (BioGRID) [PMID 33961781]; AGAP3 (BioGRID) [PMID 33961781]; AHSA1 (IntAct) [PMID 24502978]; AKAP9 (IntAct/BioGRID) [PMID 30021884]; ANKLE2 (BioGRID) [PMID 33961781]; ANLN (BioGRID) [PMID 31586073]; ANXA2 (IntAct/BioGRID) [PMID 30021884]; APAF1 (BioGRID) [PMID 33961781]; AQR (BioGRID) [PMID 33961781]; ARHGAP19 (BioGRID) [PMID 33961781]; ARHGEF11 (IntAct/BioGRID) [PMID 30021884]; ARHGEF2 (BioGRID) [PMID 33961781]; ARHGEF40 (BioGRID) [PMID 33961781]; ASCC2 (BioGRID) [PMID 33961781]; ASCC3 (BioGRID) [PMID 33961781]; ATAD2 (IntAct/BioGRID) [PMID 24502978, 33961781]; ATAD5 (BioGRID) [PMID 33961781]; BANP (BioGRID) [PMID 33961781]; BAZ1A (BioGRID) [PMID 33961781]; BAZ1B (BioGRID) [PMID 33961781]; BAZ2A (BioGRID) [PMID 33961781]; BBX (BioGRID) [PMID 33961781].
HNRNPCL2 interacts with BCORL1 (BioGRID) [PMID 33961781]; BRAT1 (BioGRID) [PMID 33961781]; BRD7 (BioGRID) [PMID 33961781]; BROX (IntAct/BioGRID) [PMID 30021884]; BUD31 (BioGRID) [PMID 33961781]; C2orf78 (IntAct/BioGRID) [PMID 30021884]; CABIN1 (BioGRID) [PMID 33961781]; CAMK2B (BioGRID) [PMID 33961781]; CAMK2G (BioGRID) [PMID 33961781]; CAMK4 (BioGRID) [PMID 33961781]; CAMSAP3 (BioGRID) [PMID 33961781]; CD247 (IntAct) [PMID 24502978]; CDC40 (BioGRID) [PMID 33961781]; CDK11B (BioGRID) [PMID 33961781]; CELF1 (BioGRID) [PMID 33961781]; CENPV (BioGRID) [PMID 33961781]; CFAP410 (BioGRID) [PMID 33961781]; CFLAR (IntAct) [PMID 24502978]; CHD3 (BioGRID) [PMID 33961781]; CHD4 (BioGRID) [PMID 33961781]; CHMP4B (BioGRID) [PMID 31586073]; CHTF18 (BioGRID) [PMID 33961781]; CHUK (BioGRID) [PMID 33961781]; CIT (BioGRID) [PMID 31586073]; CLK3 (BioGRID) [PMID 33961781].
HNRNPCL2 interacts with CLK4 (BioGRID) [PMID 33961781]; CMTR1 (BioGRID) [PMID 33961781]; CNOT11 (BioGRID) [PMID 33961781]; COASY (BioGRID) [PMID 33961781]; CORO7 (BioGRID) [PMID 33961781]; CRNKL1 (BioGRID) [PMID 33961781]; CTR9 (BioGRID) [PMID 33961781]; CWF19L1 (BioGRID) [PMID 33961781]; CWF19L2 (BioGRID) [PMID 33961781]; DDX10 (BioGRID) [PMID 33961781]; DDX24 (BioGRID) [PMID 33961781]; DDX52 (BioGRID) [PMID 33961781]; DHFR (BioGRID) [PMID 33961781]; DHX9 (IntAct) [PMID 24502978]; DKC1 (BioGRID) [PMID 33961781]; DNAJC2 (BioGRID) [PMID 33961781]; DNASE1L3 (IntAct) [PMID 24502978]; DNHD1 (IntAct) [PMID 24502978]; DNTTIP2 (BioGRID) [PMID 33961781]; DROSHA (BioGRID) [PMID 33961781]; DSCC1 (BioGRID) [PMID 33961781]; DUS3L (BioGRID) [PMID 33961781]; DUSP11 (BioGRID) [PMID 33961781]; DUSP9 (BioGRID) [PMID 33961781]; DVL2 (BioGRID) [PMID 33961781].
HNRNPCL2 interacts with DYNC2H1 (BioGRID) [PMID 33961781]; DYRK2 (IntAct) [PMID 32707033]; DZIP3 (BioGRID) [PMID 33961781]; ECT2 (BioGRID) [PMID 31586073]; ECT2L (IntAct/BioGRID) [PMID 30021884]; EED (BioGRID) [PMID 33961781]; EEF1G (IntAct) [PMID 24502978]; EIF2AK2 (BioGRID) [PMID 33961781]; EIF5A (IntAct) [PMID 24502978]; ERCC6L (BioGRID) [PMID 33961781]; ERICH3 (IntAct/BioGRID) [PMID 30021884]; ESRP2 (BioGRID) [PMID 33961781]; EWSR1 (IntAct) [PMID 24502978]; FANCC (IntAct/BioGRID) [PMID 30021884]; FARP2 (BioGRID) [PMID 33961781]; FBXO7 (BioGRID) [PMID 33961781]; FLT4 (IntAct/BioGRID) [PMID 35384245]; FOXF1 (BioGRID) [PMID 33961781]; FOXF2 (BioGRID) [PMID 33961781]; FOXK2 (BioGRID) [PMID 33961781]; FREM2 (IntAct/BioGRID) [PMID 30021884]; FSBP (IntAct/BioGRID) [PMID 30021884]; GLE1 (BioGRID) [PMID 33961781]; GLT8D2 (IntAct/BioGRID) [PMID 30021884]; GNL3L (BioGRID) [PMID 33961781].
HNRNPCL2 interacts with GRK6 (BioGRID) [PMID 33961781]; GTF3C2 (BioGRID) [PMID 33961781]; GTF3C3 (BioGRID) [PMID 33961781]; GTPBP2 (BioGRID) [PMID 33961781]; GTPBP4 (BioGRID) [PMID 33961781]; GUCY1B1 (BioGRID) [PMID 33961781]; H2AZ2 (IntAct) [PMID 24502978]; H4C1 (IntAct) [PMID 24502978]; H4C11 (IntAct) [PMID 24502978]; H4C12 (IntAct) [PMID 24502978]; H4C13 (IntAct) [PMID 24502978]; H4C14 (IntAct) [PMID 24502978]; H4C15 (IntAct) [PMID 24502978]; H4C16 (IntAct) [PMID 24502978]; H4C2 (IntAct) [PMID 24502978]; H4C3 (IntAct) [PMID 24502978]; H4C4 (IntAct) [PMID 24502978]; H4C5 (IntAct) [PMID 24502978]; H4C6 (IntAct) [PMID 24502978]; H4C8 (IntAct) [PMID 24502978]; H4C9 (IntAct) [PMID 24502978]; HASPIN (BioGRID) [PMID 33961781]; HDLBP (BioGRID) [PMID 33961781]; HELLS (BioGRID) [PMID 33961781]; HMG20A (BioGRID) [PMID 33961781].
HNRNPCL2 interacts with HMGN5 (IntAct/BioGRID) [PMID 30021884]; HNRNPA1 (BioGRID) [PMID 17643375]; HNRNPA3 (IntAct) [PMID 24502978]; HNRNPC (IntAct/BioGRID) [PMID 32296183, 33961781]; HNRNPCL1 (IntAct/BioGRID) [PMID 32296183, 33961781]; HNRNPH1 (IntAct) [PMID 24502978]; HNRNPU (IntAct) [PMID 24502978]; HSPA14 (BioGRID) [PMID 33961781]; IFT52 (BioGRID) [PMID 33961781]; IGF2BP2 (BioGRID) [PMID 33961781]; IKBKG (BioGRID) [PMID 33961781]; INIP (BioGRID) [PMID 33961781]; INSRR (IntAct/BioGRID) [PMID 35384245]; INTS3 (BioGRID) [PMID 33961781]; IQANK1 (IntAct) [PMID 24502978]; IQGAP2 (BioGRID) [PMID 33961781]; IRF2BP1 (BioGRID) [PMID 33961781]; ISY1 (BioGRID) [PMID 33961781]; KAT7 (BioGRID) [PMID 33961781]; KAT8 (BioGRID) [PMID 33961781]; KDM5A (BioGRID) [PMID 33961781]; KIF14 (BioGRID) [PMID 31586073]; KIF16B (BioGRID) [PMID 33961781]; KIF18A (BioGRID) [PMID 33961781]; KIF18B (BioGRID) [PMID 33961781].
HNRNPCL2 interacts with KIF20A (BioGRID) [PMID 31586073]; KIF22 (BioGRID) [PMID 33961781]; KIF23 (BioGRID) [PMID 31586073, 33961781]; KIF2A (BioGRID) [PMID 33961781]; KIF4A (BioGRID) [PMID 33961781]; KIFC1 (BioGRID) [PMID 33961781]; KIN (BioGRID) [PMID 33961781]; KSR1 (BioGRID) [PMID 33961781]; L3MBTL3 (BioGRID) [PMID 33961781]; LARP1B (BioGRID) [PMID 33961781]; LATS1 (BioGRID) [PMID 33961781]; LIG3 (BioGRID) [PMID 33961781]; LRP1B (IntAct/BioGRID) [PMID 30021884]; LRPPRC (IntAct) [PMID 24502978]; MACROH2A1 (IntAct) [PMID 24502978]; MAP2K3 (BioGRID) [PMID 33961781]; MAP2K7 (BioGRID) [PMID 33961781]; MAP3K6 (BioGRID) [PMID 33961781]; MAPRE2 (BioGRID) [PMID 33961781]; MARK3 (BioGRID) [PMID 33961781]; MAST1 (IntAct/BioGRID) [PMID 30021884]; MBD4 (BioGRID) [PMID 33961781]; MELK (BioGRID) [PMID 33961781]; MKRN2 (BioGRID) [PMID 33961781]; MOV10 (BioGRID) [PMID 33961781].
HNRNPCL2 interacts with MRC1 (IntAct/BioGRID) [PMID 30021884]; MRE11 (BioGRID) [PMID 33961781]; MYCBP2 (BioGRID) [PMID 33961781]; NAA40 (BioGRID) [PMID 33961781]; NAP1L1 (IntAct) [PMID 24502978]; NEK4 (BioGRID) [PMID 33961781]; NET1 (BioGRID) [PMID 33961781]; NOC4L (BioGRID) [PMID 33961781]; NOLC1 (IntAct) [PMID 24502978]; NOP9 (BioGRID) [PMID 33961781]; NR3C1 (BioGRID) [PMID 33961781]; NTMT1 (BioGRID) [PMID 33961781]; NUP205 (IntAct) [PMID 24502978]; ORC2 (BioGRID) [PMID 33961781]; ORC5 (BioGRID) [PMID 33961781]; OXSR1 (BioGRID) [PMID 33961781]; P3H3 (BioGRID) [PMID 33961781]; PAF1 (BioGRID) [PMID 33961781]; PAPOLG (BioGRID) [PMID 33961781]; PBRM1 (BioGRID) [PMID 33961781]; PDCD10 (BioGRID) [PMID 33961781]; PDCD11 (BioGRID) [PMID 33961781]; PEX6 (BioGRID) [PMID 33961781]; PHACTR4 (IntAct/BioGRID) [PMID 30021884]; PHF8 (BioGRID) [PMID 33961781].
HNRNPCL2 interacts with PHIP (IntAct/BioGRID) [PMID 30021884]; PIK3C2A (BioGRID) [PMID 33961781]; PLCB2 (IntAct/BioGRID) [PMID 30021884]; PLEKHA4 (BioGRID) [PMID 31091453]; PMS1 (BioGRID) [PMID 33961781]; PMVK (BioGRID) [PMID 33961781]; POLE2 (BioGRID) [PMID 33961781]; PPHLN1 (BioGRID) [PMID 33961781]; PPP1R37 (IntAct/BioGRID) [PMID 32296183]; PRC1 (BioGRID) [PMID 31586073]; PRIM1 (BioGRID) [PMID 33961781]; PRKCI (BioGRID) [PMID 33961781]; PRPF38A (BioGRID) [PMID 33961781]; PRPF6 (BioGRID) [PMID 33961781]; PRPF8 (BioGRID) [PMID 33961781]; PTPN13 (BioGRID) [PMID 33961781]; PUM3 (BioGRID) [PMID 33961781]; PWP2 (IntAct) [PMID 24502978]; PWWP3A (BioGRID) [PMID 33961781]; QKI (BioGRID) [PMID 33961781]; RAB1A (IntAct) [PMID 24502978]; RABL2A (BioGRID) [PMID 33961781]; RACGAP1 (BioGRID) [PMID 33961781]; RAD17 (BioGRID) [PMID 33961781]; RAD50 (BioGRID) [PMID 33961781].
HNRNPCL2 interacts with RAD54L2 (BioGRID) [PMID 33961781]; RALY (IntAct/BioGRID) [PMID 24502978, 30021884, 32296183, 33961781]; RALYL (IntAct/BioGRID) [PMID 24502978, 32296183]; RBM19 (BioGRID) [PMID 33961781]; RBM23 (BioGRID) [PMID 33961781]; RBM45 (BioGRID) [PMID 33961781]; RBM5 (BioGRID) [PMID 33961781]; RBMXL1 (BioGRID) [PMID 33961781]; RFC1 (BioGRID) [PMID 33961781]; RFC2 (BioGRID) [PMID 33961781]; RFC4 (BioGRID) [PMID 33961781]; RIC1 (IntAct) [PMID 24502978]; RNASEL (BioGRID) [PMID 33961781]; RNF31 (IntAct/BioGRID) [PMID 30561431]; RNF4 (IntAct/BioGRID) [PMID 32296183]; ROCK2 (IntAct/BioGRID) [PMID 30021884]; RPF2 (BioGRID) [PMID 33961781]; RPRD1A (BioGRID) [PMID 33961781]; RPUSD1 (IntAct/BioGRID) [PMID 30021884]; RRP8 (BioGRID) [PMID 33961781]; RRS1 (BioGRID) [PMID 33961781]; RTCA (BioGRID) [PMID 33961781]; SAMD1 (BioGRID) [PMID 33961781]; SCML2 (BioGRID) [PMID 33961781]; SENP3 (BioGRID) [PMID 33961781].
HNRNPCL2 interacts with SETX (BioGRID) [PMID 33961781]; SIX1 (BioGRID) [PMID 33961781]; SIX4 (BioGRID) [PMID 33961781]; SKP2 (BioGRID) [PMID 33961781]; SLC22A8 (IntAct/BioGRID) [PMID 30021884]; SLC25A5 (IntAct) [PMID 24502978]; SMARCA1 (BioGRID) [PMID 33961781]; SMARCA5 (BioGRID) [PMID 33961781]; SMCHD1 (BioGRID) [PMID 33961781]; SMG9 (BioGRID) [PMID 33961781]; SRSF12 (BioGRID) [PMID 33961781]; STK26 (BioGRID) [PMID 33961781]; STK38 (BioGRID) [PMID 33961781]; STK39 (BioGRID) [PMID 33961781]; STRBP (BioGRID) [PMID 33961781]; STXBP4 (BioGRID) [PMID 33961781]; SUZ12 (BioGRID) [PMID 33961781]; TAF9 (BioGRID) [PMID 33961781]; TBC1D2B (BioGRID) [PMID 33961781]; TEX10 (BioGRID) [PMID 33961781]; TFIP11 (BioGRID) [PMID 33961781]; THAP11 (BioGRID) [PMID 33961781]; THUMPD2 (IntAct/BioGRID) [PMID 30021884]; TIMELESS (BioGRID) [PMID 33961781]; TRADD (IntAct/BioGRID) [PMID 30561431].
HNRNPCL2 interacts with TRIM26 (BioGRID) [PMID 33961781]; TRIP11 (IntAct/BioGRID) [PMID 30021884, 33961781]; TRIP12 (BioGRID) [PMID 33961781]; TRIT1 (IntAct/BioGRID) [PMID 30021884]; TTC3 (BioGRID) [PMID 33961781]; TUT4 (BioGRID) [PMID 33961781]; U2SURP (BioGRID) [PMID 33961781]; UBP1 (BioGRID) [PMID 33961781]; UHRF1 (BioGRID) [PMID 33961781]; URB1 (BioGRID) [PMID 33961781]; UTP15 (BioGRID) [PMID 33961781]; UTP6 (BioGRID) [PMID 33961781]; VDAC2 (IntAct/BioGRID) [PMID 30021884]; VIRMA (BioGRID) [PMID 33961781]; VRK1 (BioGRID) [PMID 33961781]; WDR43 (BioGRID) [PMID 33961781]; XAB2 (BioGRID) [PMID 33961781]; XRN1 (BioGRID) [PMID 33961781]; YTHDC1 (BioGRID) [PMID 33961781]; YTHDC2 (BioGRID) [PMID 33961781]; ZC3H11A (BioGRID) [PMID 33961781]; ZC3H7A (BioGRID) [PMID 33961781]; ZC3H7B (BioGRID) [PMID 33961781]; ZCCHC3 (BioGRID) [PMID 33961781]; ZFR (BioGRID) [PMID 33961781].
HNRNPCL2 interacts with ZHX1 (BioGRID) [PMID 33961781]; ZNHIT6 (BioGRID) [PMID 33961781].